OAT (Homo sapiens): relations recorded in curated interaction databases

OAT interacts with A2M (BioGRID) [PMID 35831314]; AADAT (BioGRID) [PMID 31536960]; AARS2 (BioGRID) [PMID 34079125]; ABHD10 (BioGRID) [PMID 31536960]; ACAD9 (BioGRID) [PMID 32877691]; ACO2 (BioGRID) [PMID 27684187]; ADRB2 (BioGRID) [PMID 23798571]; ADSS2 (BioGRID) [PMID 26344197]; AGA (BioGRID) [PMID 31536960]; AHCY (IntAct) [PMID 28877994]; AIFM1 (BioGRID) [PMID 34079125]; AKR1B1 (BioGRID) [PMID 26344197]; ALDH1B1 (BioGRID) [PMID 26344197]; ANKRD55 (BioGRID) [PMID 31620119]; ANLN (BioGRID) [PMID 31586073]; ANXA11 (BioGRID) [PMID 35271311]; APP (IntAct) [PMID 32814053]; ARF6 (IntAct) [PMID 17353931]; ASS1 (BioGRID) [PMID 35271311]; ATF1 (BioGRID) [PMID 25192599]; ATF2 (IntAct/BioGRID) [PMID 22304920]; AUH (BioGRID) [PMID 32877691]; AXL (BioGRID) [PMID 36736316]; BAG1 (BioGRID) [PMID 34428256]; BIRC3 (BioGRID) [PMID 30948266].
OAT interacts with BMI1 (IntAct) [PMID 34316702]; BRD7 (BioGRID) [PMID 30940648]; BSG (BioGRID) [PMID 34709727]; C1QBP (BioGRID) [PMID 32877691]; CALD1 (BioGRID) [PMID 35271311]; CBS (BioGRID) [PMID 26344197]; CCDC6 (BioGRID) [PMID 35384245]; CCNA1 (IntAct) [PMID 17353931]; CCNF (BioGRID) [PMID 36114006]; CD274 (BioGRID) [PMID 32941674]; CDK2 (BioGRID) [PMID 21319273]; CFTR (IntAct) [PMID 26618866, 36012204]; CHMP4B (BioGRID) [PMID 31586073]; CLPP (BioGRID) [PMID 31536960, 32628020]; CNOT3 (IntAct/BioGRID) [PMID 30021884]; COX15 (IntAct/BioGRID) [PMID 29128334]; COX8A (BioGRID) [PMID 34079125]; CPSF6 (BioGRID) [PMID 35271311]; CS (BioGRID) [PMID 31536960, 32877691, 34079125]; CSNK1G2 (IntAct/BioGRID) [PMID 32707033]; CTSA (BioGRID) [PMID 22939629]; CTTN (IntAct) [PMID 28877994]; CUL3 (BioGRID) [PMID 35563538]; CUL4A (BioGRID) [PMID 32235678]; CUTA (BioGRID) [PMID 31536960].
OAT interacts with DDX19A (BioGRID) [PMID 35831314]; DERA (BioGRID) [PMID 35831314]; DHFR2 (BioGRID) [PMID 34079125]; DIAPH2 (BioGRID) [PMID 31536960]; DISC1 (IntAct) [PMID 31413325]; DLD (IntAct/BioGRID) [PMID 29128334, 31536960]; DLST (IntAct/BioGRID) [PMID 29128334]; DMWD (IntAct/BioGRID) [PMID 19615732]; DNAJC5 (BioGRID) [PMID 31536960]; DUSP6 (BioGRID) [PMID 28675297]; ECHS1 (BioGRID) [PMID 31536960]; ECI1 (BioGRID) [PMID 31536960]; ECT2 (BioGRID) [PMID 31586073]; EGFR (BioGRID) [PMID 24797263]; EIF1B (IntAct) [PMID 17353931]; EIF4G2 (BioGRID) [PMID 31536960]; EIF6 (IntAct/BioGRID) [PMID 17353931]; ENO2 (BioGRID) [PMID 31536960]; ESD (BioGRID) [PMID 26344197]; EZH2 (BioGRID) [PMID 36517590]; EZR (BioGRID) [PMID 26344197]; FAF1 (BioGRID) [PMID 28443643]; FAF2 (IntAct/BioGRID) [PMID 22119785]; FBXO6 (BioGRID) [PMID 22268729]; FHIP2B (IntAct) [PMID 34882091].
OAT interacts with FNDC3A (BioGRID) [PMID 32963011]; FUS (BioGRID) [PMID 25192599]; G3BP1 (IntAct) [PMID 34901782]; GAP43 (BioGRID) [PMID 31536960]; GATD3 (BioGRID) [PMID 32877691]; GFM1 (BioGRID) [PMID 32877691]; GLUD1 (BioGRID) [PMID 35831314]; GMPPB (BioGRID) [PMID 35831314]; GNB2 (BioGRID) [PMID 37689310]; GOT1 (BioGRID) [PMID 26344197, 31536960]; GRSF1 (BioGRID) [PMID 29395067]; GSR (BioGRID) [PMID 31536960]; HDAC5 (BioGRID) [PMID 21081666]; HDAC6 (BioGRID) [PMID 35676659]; HEATR3 (BioGRID) [PMID 35271311]; HINT2 (BioGRID) [PMID 32877691]; HLA-B (IntAct) [PMID 17353931]; HSCB (BioGRID) [PMID 33957083]; HSPD1 (IntAct/BioGRID) [PMID 29568061]; HTR2B (IntAct/BioGRID) [PMID 30021884]; HTRA2 (BioGRID) [PMID 31536960]; HUWE1 (BioGRID) [PMID 25147182]; IDH1 (BioGRID) [PMID 31536960]; INSR (BioGRID) [PMID 35384245]; JUN (IntAct) [PMID 25609649].
OAT interacts with LCOR (IntAct) [PMID 35914814]; LDHB (BioGRID) [PMID 31536960]; LGALS9 (BioGRID) [PMID 31995728]; LOXL2 (BioGRID) [PMID 31409639]; LRRK2 (IntAct) [PMID 31046837]; MAN2B1 (BioGRID) [PMID 35831314]; MAP1LC3A (IntAct) [PMID 20562859]; MAP3K7 (IntAct/BioGRID) [PMID 32707033]; MAPT (IntAct) [PMID 35063084]; MBD2 (IntAct) [PMID 27593931]; MCC (IntAct) [PMID 17353931]; MDH1 (BioGRID) [PMID 31536960]; MDH2 (BioGRID) [PMID 32877691]; ME2 (BioGRID) [PMID 31536960]; METTL17 (BioGRID) [PMID 32877691]; MRPL58 (IntAct/BioGRID) [PMID 20186120]; MRRF (BioGRID) [PMID 32877691]; MTG1 (BioGRID) [PMID 32877691]; MTG2 (BioGRID) [PMID 32877691]; MTIF2 (BioGRID) [PMID 32877691]; MTNAP1 (BioGRID) [PMID 32877691]; MTRF1L (BioGRID) [PMID 32877691]; MYC (IntAct/BioGRID) [PMID 17314511]; MYH9 (BioGRID) [PMID 35271311]; MYLK (IntAct/BioGRID) [PMID 32707033].
OAT interacts with NAA40 (BioGRID) [PMID 33916271]; NAPA (IntAct) [PMID 28877994]; NAPG (IntAct) [PMID 28877994]; NFKB1 (IntAct) [PMID 25609649]; NFU1 (BioGRID) [PMID 31536960]; NIPSNAP3A (BioGRID) [PMID 35831314]; NME2 (BioGRID) [PMID 26344197]; NR2C2 (BioGRID) [PMID 30463901]; NRCAM (BioGRID) [PMID 35831314]; NSFL1C (BioGRID) [PMID 35552390]; NTRK1 (BioGRID) [PMID 25921289]; NUDT3 (IntAct/BioGRID) [PMID 21900206]; OGT (BioGRID) [PMID 32994395]; ONECUT1 (BIND) [PMID 14988562]; OPTN (BioGRID) [PMID 33545068]; OTUB1 (IntAct) [PMID 26752685]; OTUD4 (IntAct/BioGRID) [PMID 19615732]; OXCT1 (BioGRID) [PMID 31536960]; OXSR1 (BioGRID) [PMID 35831314]; PAGE4 (BioGRID) [PMID 32698014]; PARK7 (IntAct/BioGRID) [PMID 29128334]; PCM1 (BioGRID) [PMID 35384245]; PDE4B (BioGRID) [PMID 34039624]; PDHA1 (BioGRID) [PMID 34079125]; PDK1 (IntAct/BioGRID) [PMID 29568061].
OAT interacts with PDXK (BioGRID) [PMID 26344197]; PGD (BioGRID) [PMID 31536960]; PGM1 (BioGRID) [PMID 26344197]; PHB1 (BioGRID) [PMID 27025967]; PHGDH (IntAct/BioGRID) [PMID 28877994, 35271311]; PHOSPHO1 (IntAct/BioGRID) [PMID 28330616]; PITPNB (BioGRID) [PMID 26344197]; PLEKHA4 (BioGRID) [PMID 31091453]; PLEKHA7 (IntAct) [PMID 28877994]; PMPCA (BioGRID) [PMID 31536960, 32877691]; PMPCB (BioGRID) [PMID 32877691]; PPID (BioGRID) [PMID 26344197]; PPM1B (BioGRID) [PMID 37506885]; PREP (BioGRID) [PMID 26344197]; PRKAB1 (IntAct) [PMID 17353931]; PRKCZ (IntAct/BioGRID) [PMID 32707033]; PRKN (BioGRID) [PMID 35256949, 35509820]; PRMT1 (BioGRID) [PMID 34728620]; PTEN (BioGRID) [PMID 32249768]; PTP4A3 (IntAct) [PMID 17353931]; RER1 (BioGRID) [PMID 35271311]; RET (BioGRID) [PMID 35384245]; REXO2 (BioGRID) [PMID 31536960]; RPN1 (IntAct) [PMID 28877994]; RPN2 (BioGRID) [PMID 36168628].
OAT interacts with RPRD1B (IntAct) [PMID 28877994]; RPSA (IntAct) [PMID 28877994]; RRBP1 (IntAct) [PMID 28877994]; RSPH1 (IntAct) [PMID 35914814]; RSPRY1 (IntAct) [PMID 28877994]; RTN4 (BioGRID) [PMID 35271311]; RYBP (IntAct) [PMID 34316702]; SAFB (IntAct) [PMID 28877994]; SAMHD1 (BioGRID) [PMID 31797533]; SARS1 (BioGRID) [PMID 35831314]; SDC4 (IntAct) [PMID 28877994]; SEC13 (IntAct) [PMID 28877994]; SEC23A (IntAct) [PMID 28877994]; SEC23B (IntAct) [PMID 28877994]; SEC24C (IntAct) [PMID 28877994]; SEH1L (IntAct) [PMID 28877994]; SEMA7A (IntAct) [PMID 28877994]; SEPHS1 (IntAct) [PMID 28877994]; SEPTIN2 (IntAct) [PMID 28877994]; SEPTIN7 (IntAct) [PMID 28877994]; SERPINH1 (IntAct) [PMID 28877994]; SET (IntAct) [PMID 28877994]; SETD1A (IntAct) [PMID 28877994]; SF1 (IntAct) [PMID 28877994]; SFPQ (IntAct) [PMID 28877994].
OAT interacts with SGF29 (IntAct) [PMID 28877994]; SGTA (IntAct) [PMID 28877994]; SH3GL1 (IntAct) [PMID 28877994]; SH3KBP1 (IntAct) [PMID 28877994]; SHKBP1 (IntAct) [PMID 28877994]; SHMT2 (BioGRID) [PMID 31536960]; SIPA1L3 (IntAct) [PMID 28877994]; SIRT7 (BioGRID) [PMID 22586326]; SLBP (IntAct) [PMID 28877994]; SLC15A3 (IntAct/BioGRID) [PMID 30833792]; SLC35F6 (IntAct/BioGRID/HPRD) [PMID 16169070]; SMN1 (IntAct) [PMID 28877994]; SMN2 (IntAct) [PMID 28877994]; SMTN (IntAct) [PMID 28877994]; SMU1 (BioGRID) [PMID 37689310]; SNAI1 (BioGRID) [PMID 29331416]; SNRNP70 (IntAct/BioGRID) [PMID 28877994, 29802200]; SNW1 (IntAct) [PMID 28877994]; SNX9 (IntAct) [PMID 28877994]; SOAT1 (IntAct/BioGRID) [PMID 29128334]; SOD1 (BioGRID) [PMID 26344197]; SOD2 (BioGRID) [PMID 26344197, 31536960]; SORBS1 (IntAct) [PMID 28877994]; SORBS2 (IntAct) [PMID 28877994]; SPHK1 (IntAct) [PMID 25216046].
OAT interacts with SPINT1 (IntAct) [PMID 28877994]; SPRTN (BioGRID) [PMID 33567341]; SPTAN1 (IntAct) [PMID 28877994]; SPTBN1 (IntAct) [PMID 28877994]; SQSTM1 (IntAct) [PMID 28877994]; SRC (IntAct) [PMID 28877994]; SRRM2 (IntAct) [PMID 28877994]; SRRT (IntAct) [PMID 28877994]; SSBP1 (BioGRID) [PMID 32877691]; SSR1 (IntAct) [PMID 28877994]; STAU1 (BioGRID) [PMID 23125841]; STOML2 (IntAct) [PMID 28877994]; STON2 (IntAct) [PMID 28877994]; STRAP (BioGRID) [PMID 31536960]; TACO1 (BioGRID) [PMID 32877691]; TBRG4 (BioGRID) [PMID 32877691]; TF (BioGRID) [PMID 31536960]; TFCP2 (BioGRID) [PMID 31501420]; TIMM44 (BioGRID) [PMID 35831314]; TNIP2 (BioGRID) [PMID 27609421]; TRAF6 (IntAct) [PMID 17353931]; TRAP1 (BioGRID) [PMID 31536960, 34079125]; TRIM67 (BioGRID) [PMID 36215168]; TSFM (BioGRID) [PMID 32877691]; TXNRD2 (BioGRID) [PMID 31536960].
OAT interacts with TYK2 (BioGRID) [PMID 31536960]; UAP1L1 (BioGRID) [PMID 26344197]; UBE2M (BioGRID) [PMID 28581483]; UBQLN2 (BioGRID) [PMID 30442662]; UBQLN4 (IntAct/BioGRID/HPRD) [PMID 16713569]; UQCRFS1 (BioGRID) [PMID 26344197]; VIRMA (BioGRID) [PMID 29507755]; VWA8 (BioGRID) [PMID 32877691]; WDR5 (BioGRID) [PMID 33022573]; YAP1 (BioGRID) [PMID 31501420]; YWHAB (BioGRID) [PMID 31536960]; ZNRD2 (IntAct) [PMID 17353931]; ZRANB1 (BioGRID) [PMID 35944360].